Organism: Homo sapiens
Source: DGIdb

Targets (7):
- ATAD5 (ATPase family AAA domain containing 5): DTC
- RAB9A (RAB9A, member RAS oncogene family): DTC
- NPC1 (NPC intracellular cholesterol transporter 1): DTC
- PKM (pyruvate kinase M1/2): DTC
- SMN2 (survival of motor neuron 2, centromeric): DTC
- SMN1 (survival of motor neuron 1, telomeric): DTC
- TARDBP (TAR DNA binding protein): DTC

Compound: DNDI1417031
